Organism: Homo sapiens
Source: DisGeNET, all sources
Class: Congenital Abnormality

Score 0.1 to 0.3 (71):
ACTB, BMP2, BRAF, RUNX2, CHN1, CHRNG, COL1A1, COL5A1, COL5A2, CREBBP, ELN, EP300, FLNB, GTF2I, IRF6, KCNH1, LFNG, LIG4, LIMK1, MYH3, POLA1, MASP1, PTPN11, RAF1, DPF2,
RFC2, CCL2, SLC6A3, SMARCA4, SMARCB1, SMARCC2, SMARCE1, SOX4, SOX11, TBXT, TBX6, TNXB, CLIP2, ARID1A, IKBKG, BAZ1B, RECQL4, GTF2IRD1, CUL7, MAFB, DLC1, COLEC10, DLL3, PUF60, TBL2,
DACT1, RAB23, NSUN2, SALL4, VANGL2, TBC1D24, ARID1B, PORCN, COLEC11, FUZ, VANGL1, COL25A1, HES7, NEK9, CCNQ, RIPPLY2, AMER1, B3GLCT, MESP2, CCBE1, ARID2

Score below 0.1, mostly text-mined (5):
- MTHFR (methylenetetrahydrofolate reductase)
- PRKAR1A (protein kinase cAMP-dependent type I regulatory subunit alpha)
- PTCH1 (patched 1)
- RFC1 (replication factor C subunit 1)
- SLC19A1 (solute carrier family 19 member 1)

Disease: Spina Bifida Occulta
UMLS: C0080174
